Organism: Homo sapiens
Source: Enrichr library Rare Diseases AutoRIF Gene Lists
Set type: genes associated with a disease
Resource: https://amp.pharm.mssm.edu/geneshot/

Genes (197):
ADIPOR1 ADIPOR2 ADM ADO AKAP9 AKT1 ANG ARHGAP35 ARL13B ARSB ASL ATG5 BAD BAMBI BATF BECN1 BMP3 BNIP3 BRAF BRCA1 CA2 CAD CASP8 CAV1 CBS
CBX7 CCNB1 CCND3 CD34 CD44 CD5 CD68 CDKN1A CDKN1B CDKN2A CEACAM5 CGA CHEK2 CHIA CHL1 CITED1 COIL CRH DAP DAPK1 DAXX DHX35 DICER1 DIRC3 DUOX1
DUOX2 E2F1 ECD ECM1 EGF EGFR EIF1AX ELL EPCAM ESR1 EZH1 FAS FASN FGF2 FH FN1 FOXE1 GAL GAN GDF10 GIP GLUD1 GLUD2 GPX1 GSK3B
GSTM1 GSTP1 GSTT1 HABP2 HCCS HCK HGF HLA-B HMGA1 HMGA2 HNF1B HPCA HRAS IFT88 IL23A IL2RG IMP3 INHA INS KIT KLK1 KRAS KRT14 KRT19 KY
LBP LCN2 LGALS1 LGALS3 LGALS3BP MAP1LC3B MAP2K1 MARCO MBP MDM2 MEN1 MIB1 MKI67 MOK MSC MSN MT-ND1 MTOR MYC NAB2 NCAM1 NF1 NKX2-1 NNMT NODAL
NOTO NRAS NTRK1 NTRK3 NTS OAT PAX8 PCNA PDC PGR PI15 PI3 PIGA PIK3CA PINK1 POLE POR PPARG PREP PRKAR1A PRKDC PRKN PRX PTEN PTGS2
PTH PTN PVALB RAD51 RAD52 RASSF1 REN RET RHO RHOA RTN4IP1 SDHA SDHB SFN SLC16A4 SLC1A5 SLC26A4 SLC2A1 SLC5A8 SOD2 SPATA13 SRI SSTR1 SSTR2 SSTR3
SSTR4 SSTR5 STAT3 STAT6 TACSTD2 TCP1 TEP1 TERT TG THADA THY1 TIMP3 TLE5 TOP2A TP53 TPO TSHR TYR UCP2 VHL XRCC2 XRCC3

Set: Thyroid cancer Hurthle cell
